DisGeNET Gene-Disease Associations
Organism: Homo sapiens
Source: Harmonizome
Gene-disease associations sourced from curated repositories, GWAS catalogues, animal models and the scientific literature

DCLRE1C (Athabaskan Severe Combined Immunodeficiency)
SDHA, SDHD (Parasympathetic Paraganglioma)
NCF1, S100A8, S100A9 (Giant Intracranial Aneurysm)
ERMARD, FLNA, NEDD4L (Periventricular Heterotopia)
TBX3 (Short 5Th Toe; Underdevelopment (hypoplasia) of the fifth toe. (Human Phenotype Ontology, HP_0011917))
MMP9, PTGS1, TIMP1, TIMP3, TLR2, TLR4 (Acanthamoeba Infection)
APC (Senile Hyperkeratosis)
GBE1 (Gsd Iv, Neumuscular Form)
CD55, VEGFC (Primary Intestinal Lymphangiectasia)
EGF (Neural Glioblastoma)
C2CD3, EIF4A3 (Aplasia Of The Epiglottis; Absence of the epiglottis. (Human Phenotype Ontology, HP_0008753))
ADAMTSL1, EBF3, KLHL7, SLURP1, TANGO2 (Abnormal Palmar Creases)
TYMS (Acute Cerebellar Syndrome)
COASY, PANK2, PLA2G1B, PLB1, YWHAZ (Coenzyme A Synthase Protein Associated Neurodegeneration)
ABO, REG1A (Acute Osteomyelitis)
PRG4 (Flattened Metacarpal Heads; Abnormally flat shape of the heads of the metacarpal bones. (Human Phenotype Ontology, HP_0011909))
SLC6A4 (As If Personality)
HNRNPK, IRF2BPL, SMO (Congenital Dermal Melanocytosis)
GCG, GIT2, MET, SLC7A2, TRPV5 (Food Aversion)
PLOD1 (Spontaneous Rupture Of The Globe)
COL7A1, MMP1 (Cockayne-Touraine Disease)
MSX2 (Parietal Foramina With Cleidocranial Dysplasia)
DNAJC19 (Microcytic Normochromic Anemia)
NRL, PCK2 (Phosphoenolpyruvate Carboxykinase Deficiency, Mitochondrial)
PIGL (Zunich Neuroectodermal Syndrome)
PRRX1 (Maxillary Retrusion)
TP53 (Advanced Squamous Cell Carcinoma Of The Oropharynx)
NUTM2A, NUTM2B, NUTM2D, TP53, TSC2, YWHAE (Uterine Angiosarcoma)
APC (Renal Pelvis Carcinoma)
ABL1, COL5A1, ERLIN2 (Narrow Maxilla)
